MYLK3 (myosin light chain kinase 3)
Homo sapiens, KEA3, GTEx.coexp library

Content: genes co-expressed with the kinase across GTEx samples

Co-expressed genes (300):
ACADM, ACO2, ACTC1, ACTN2, ADPRHL1, AIFM1, AK1, ALPK2, ANKRD1, ANO5, ARMH3, ASB11, ASB15, ATP2A2, ATP5F1A, ATP5F1B, ATP5F1C, ATP5MC1, ATP5MC3, ATP5ME, ATP5MG, ATP5MK, ATP5PB, ATP5PD, ATP5PF,
ATP5PO, B3GALT2, BCO2, BMP10, BZW2, C14orf180, CAMK2D, CASQ2, CCDC141, CDH2, CHCHD10, CHCHD3, CISD1, CISTR, CKMT2, CLIC5, COQ10A, COQ3, COQ9, CORIN, COX5A, COX5B, COX6A2, COX6B1, COX6C,
COX7A1, COX7B, COX7C, COX8A, COXFA4, CPT1B, CRIP2, CRYAB, CS, CSDC2, CSRP3, CYC1, CYCS, DAND5, DCUN1D2, DDO, DECR1, DGLUCY, DHRS7C, DLAT, DLD, DMAC1, DMAC2, DOK7, DSCAS,
ECH1, ECSIT, EIF1B, ENAM, ETFA, ETFDH, EXOG, FABP3, FBXO40, FGF12, FH, FHL2, FHOD3, FILIP1, FITM1, FITM2, FSD2, FUNDC2, GATB, GJA3, GOT1, GOT2, GPD1L, HADHA, HADHB,
HCCS, HCN4, HHATL, HRC, HSDL2, HSPB2, HSPB3, HSPB7, IDH3A, IDI2-AS1, IGSF5, IMMT, INKA2-AS1, ITGB1BP2, KGD4, KLHL31, KLHL7, KRABD2, LAPTM4B, LARGE1, LDB3, LIN9, LINC00881, LINC01128, LINC01460,
LINC01505, LINC01545, LINC01880, LINC01954, LINC02502, LINC02517, LMOD2, LRRC10, LRRFIP2, LSMEM2, MAPDA, MAPKAPK3, MB, MDH1, MDH2, MFN2, MGST3, MIMS1, MLIP, MLYCD, MPC1, MRPL15, MRPL35, MRPS23, MRPS7,
MRPS9, MRS2, MSRB2, MTIF3, MTUS2, MYBPC3, MYH6, MYH7B, MYL3, MYL4, MYL7, MYOM1, MYOM2, MYOM3, MYOZ2, MYZAP, NALF2, NAV2-AS2, NDUFA1, NDUFA10, NDUFA12, NDUFA13, NDUFA6, NDUFA8, NDUFA9,
NDUFAB1, NDUFAF5, NDUFB1, NDUFB10, NDUFB2, NDUFB3, NDUFB4, NDUFB5, NDUFB6, NDUFC1, NDUFS1, NDUFS2, NDUFS5, NDUFS6, NDUFS7, NDUFV1, NDUFV3, NEBL, NHLRC2, NIPSNAP2, NKX2-5, NMRK2, NNT, NOAZFP, NPY6RP,
NTMT2, NUBPL, OGDH, OPA3, OR10P1, OXCT1, PAK6-AS1, PAM, PCARE, PDE1C, PDE4DIP, PDHA1, PDHB, PDHX, PDLIM5, PEBP4, PKP2, PLCXD3, PLN, PLPP7, POPDC2, PPIL1, PPM1K, PPP1R1C, PPP1R3A,
PPP2R3B, PRADC1, PRKAA2, PRKACA, PRKAG2, PRUNE1, PTDSS1, PTGR2, PXDNL, RABGAP1L, RBM20, RBPMS2, RD3L, RILPL1, RYR2, S100A1, SBK2, SBK3, SCN5A, SDHA, SDHB, SGCD, SGCG, SLC25A11, SLC25A12,
SLC25A3, SLC25A30, SLC25A4, SLC41A1, SLC4A3, SLC8A1, SMCO1, SMIM30, SMPX, SMYD1, SMYD2, SPAG7, SRL, STYXL2, SYNPO2L, TBX20, TBX5, TCAP, TCF24, TECRL, TENM2, TIMM21, TIMMDC1, TMEM143, TMEM178B,
TMEM182, TMOD1, TNNC1, TNNI3, TNNI3K, TNNT2, TRAK1, TRIM55, UNC45B, UQCC2, UQCR10, UQCR11, UQCRB, UQCRC1, UQCRC2, UQCRFS1, UQCRH, UQCRHL, UQCRQ, USP28, VDAC3, WDR31, WNK2, YAF2, ZNF106
